Transcription factor: ZNF624 (zinc finger protein 624)
Species: Homo sapiens
Database: ChEA3 tissue library, retina
Content: genes co-expressed with the factor in samples of this tissue

Co-expressed genes (300):
CDH7, ZNF549, LRRC37B, POLI, ZFP14, STXBP4, ZNF594, SLC12A6, CNTNAP4, PIK3C3, TMEM170A, ZNF529, ZNF776, TCF4, ZNF609, MSI2, HELZ, CECR2, BPTF, ARIH1, TMOD2, PIAS1, CEP95, ZC3H12B, NEXMIF,
LRRC49, ZNF382, SOCS7, ZNF555, TAOK1, TM2D3, SUZ12P1, CLASP2, BCLAF3, DMXL2, AGO4, MAP3K13, ZNF418, DZIP3, FBXL20, ZNF253, VEZF1, CARF, KMT2E, LRRC37BP1, RRN3P1, PPFIA2, PPM1E, ZNF616, SECISBP2L,
CCDC66, NF1, STARD9, UBN2, PIPOX, LRRC37A2, SCAND2P, ZNF587, CLASP1, EPB41, DOP1A, ABAT, ZNF24, CBFA2T2, PEX1, PPM1D, ZNF439, ICA1L, FNTA, TTLL7, HUNK, CHD2, TMEM220, RHOT1, ZNF136,
SETBP1, BBIP1, ZNF780B, MYO9A, FAM161B, KIF3A, ZNF397, ITSN1, RELCH, AK9, SMAD2, ZNF491, ARID4A, CCDC191, SPATA6, GPR137C, DCAF17, AVL9, TADA2A, ZNF844, PAK3, ZNF568, SANBR, HEATR5B, ZNF264,
CRLF3, ZNF507, DET1, ZNF577, EML1, TBC1D24, ZNF641, CELF4, NOL4, LLNLF-187D8.1, ZNF334, PRPSAP2, SETD2, LDLRAD4, VPS36, VPS13C, INTS6L, AFG3L1P, ZSCAN29, ZNF160, NHS, TUT4, KIF1B, ZNF532, LRCH3,
LSAMP, FGF14, TRMT9B, RSF1, CHD6, GRIA1, ASXL3, LRIG2, RP11-437B10.1, SRRM4, RP11-147L13.7, H3-3B, GON4L, CCDC180, FBXO3, OTUD7A, CSPP1, ZNF280D, ZMYM6, BRAF, SMAD4, ZNF516, ZNF441, FAM184A, ZNF83,
POU2F1, ZC3H14, MINDY2, PLEKHM3, TRIM52, RHBDL3, KDM5B, ARMCX4, ZNF224, ZFP30, KAT6B, LATS1, UBXN7, RASAL2, RGPD6, ZNF8, ZNF649, CEP126, ZNF234, TARS3, TOX3, ZNF385C, SLC35F1, MPPED2, EPB41L5,
ESRRG, KANSL1L, NCOR1, RORA, PCLO, PAK5, NRCAM, TDRD9, ZNF737, TMED8, NLK, AMY2B, CHD9, RBM33, AC074141.3, MARCHF1, GABRB3, C17orf75, DYRK1A, HERC1, PRPF38A, DLG2, LINS1, MYT1, DRC3,
AFF2, BCAS3, EPC1, ZKSCAN2, GABPB1, SCD5, ZNF660, KCNAB3, RUFY3, RIC3, RALGPS1, HYDIN, SEPTIN6, ARK2C, GDPD1, KANSL1, GPATCH2L, HSDL1, SENP7, RTTN, GPM6A, PRKACB, PHLPP1, NCOA2, BSPH1,
NCBP3, ZNF772, ZNF880, BRWD3, ELF2, CERKL, NKD1, GDAP1, CDKL5, GLCCI1, GTF2IRD2B, PREX2, SECISBP2, EFCAB13, CCNG2, WDR17, TRIM44, LRRC28, BRWD1, FAM227A, KDM7A, RSKR, ZNF790, CADM1, SLC11A2,
WNK3, RP11-382A20.3, GRK3, LRRC37A3, ZNF154, ZNF521, C3orf70, ZNF558, YAF2, AP3B2, STRBP, DIPK1C, ZNF250, DDHD1, MAP2, ZNF841, WSB1, TLK2, ZNF717, ZNF663P, KAT6A, USP37, SCYL3, ZNF573, HERC2P9,
CLK4, NR2C2, MBTD1, ARHGEF9, HYCC2, KIAA1549, DDX25, CDH20, UNC79, RALGPS2, EPHA3, ZNF254, OLFM3, RUFY2, CCDC181, PARP6, ZNF709, ANKS1B, TRIM9, CEP162, PEG3, GPM6B, ZBTB11, ZNF528, EIF4ENIF1
